# X-linked nephrolithiasis type I

Organism: Xenopus laevis
Source: Alliance of Genome Resources disease annotations
Evidence codes: IEA electronic annotation

A renal tubular transport disease characterized by proximal renal tubular reabsorptive failure, hypercalciuria, nephrolithiasis, and renal insufficiency with absence of rickets that has material basis in hemizygous or homozygous mutation in the CLCN5 gene on chromosome Xp11.23.

Associated genes (1):
- clcn5.L (chloride channel, voltage-sensitive 5 L homeolog): implicated via orthology, IEA based on CLCN5 (Hsa)

Identifier: DOID:0111798
Synonyms: Nephrolithiasis 1; NEPHROLITHIASIS, X-LINKED RECESSIVE; Nephrolithiasis, X-Linked Recessive, Type 1; NPHL1; Urolithiasis, X-Linked Recessive, Type 1; X-linked nephrolithiasis with renal failure
Parent terms: is a X-linked recessive disease; is a calcium oxalate nephrolithiasis; is a kidney failure; is a renal tubular transport disease
